MP:0003139 patent ductus arteriosus
Mus musculus, Enrichr library MGI Mammalian Phenotype 2017

Set type: genes associated with a phenotype

Genes (11):
Cacna1c, Foxc1, Gpc3, Hpgd, Matr3, Pcsk5, Ptger4, Ptgs2, Slco2a1, Smarca4, Tfap2b
